GO term: carbohydrate response element binding
Species: Homo sapiens
Database: Gene Ontology annotations
Description: Binding to a carbohydrate response element (ChoRE) found in the promoters of genes whose expression is regulated in response to carbohydrates, such as the triglyceride synthesis genes.
Identifier: GO:0035538
Synonyms: ChoRE binding
Parent terms: is a RNA polymerase II cis-regulatory region sequence-specific DNA binding
Aspect: molecular function
Evidence codes: TAS traceable author statement

Genes annotated directly (1):
- MLXIPL (MLX interacting protein like): enables, TAS PMID:18591247
